Compound: GW440132
Species: Homo sapiens
Database: Probes & Drugs

Targets (4):
- MAP2K5 (mitogen-activated protein kinase kinase 5): inhibitor; biochemical pActivity 5.79
- LCK (LCK proto-oncogene, Src family tyrosine kinase): inhibitor; biochemical pActivity 6.19
- FRK (fyn related Src family tyrosine kinase): inhibitor; biochemical pActivity 6.16
- HCK (HCK proto-oncogene, Src family tyrosine kinase): inhibitor; biochemical pActivity 6.01
